# Cancer stem cell, Brain, Lung Cancer

Organism: Homo sapiens
Source: CellMarker 2.0
Tissue: Brain
Condition: Lung Cancer

Marker genes (2):
- SOX2 (SRY-box transcription factor 2): experiment (PMID 32496556)
- NANOG (Nanog homeobox): experiment (PMID 32496556)

Papers: Nicotine promotes brain metastasis by polarizing microglia and suppressing innate immune function. The Journal of experimental medicine 2020 (PMID 32496556)
